Organism: Caenorhabditis elegans
Source: WormEnrichr library GO Biological Process 2018
Set type: genes annotated to a Gene Ontology biological process

Genes (9):
inpp-1, snt-7, snt-2, lpd-3, snt-1, snt-3, unc-26, ehs-1, unc-11

Gene set: synaptic vesicle recycling (GO:0036465)
